Set: forward locomotion variant WBPhenotype:0002345
Species: Caenorhabditis elegans
Database: WormEnrichr library Phenotypes WormBase 2018
Set type: genes associated with a phenotype

Genes (20):
- 21ur-13027 (ncRNA)
- cat-2 (Biopterin-dependent aromatic amino acid hydroxylase family profile domain-containing protein;Tyrosine 3-monooxygenase)
- dop-3 (Dopamine receptor 3)
- egl-21 (Carboxypeptidase E)
- ets-10 (ETS class transcription factor)
- goa-1 (Guanine nucleotide-binding protein G(o) subunit alpha)
- gpa-5 (Guanine nucleotide-binding protein alpha-5 subunit)
- ins-15 (INSulin related)
- lon-2 (LONg)
- nlp-1 (Neuropeptide-like protein 1)
- npr-1 (Neuropeptide receptor npr-1)
- npr-20 (Thyrotropin-releasing hormone receptor)
- npr-3 (Neuropeptide receptor 3)
- pkc-1 (Protein kinase C;Protein kinase C-like 1B)
- trp-4 (Ion transport domain-containing protein)
- unc-14 (RUN domain-containing protein)
- unc-26 (Synaptojanin)
- unc-32 (V-type proton ATPase 116 kDa subunit a 1)
- unc-37 (Transcription factor unc-37)
- unc-77 (Sodium leak channel NALCN)
